foxp1
Homo sapiens, Harmonizome dataset GeneRIF Biological Term Annotations

forkhead box P1. This gene belongs to subfamily P of the forkhead box (FOX) transcription factor family. Forkhead box transcription factors play important roles in the regulation of tissue- and cell type-specific gene transcription during both development and adulthood. Forkhead box P1 protein contains both DNA-binding- and protein-protein binding-domains. This gene may act as a tumor suppressor as it is lost in several tumor types and maps to a chromosomal region (3p14.1) reported to contain a tumor suppressor gene(s). Alternative splicing results in multiple transcript variants encoding different isoforms. [provided by RefSeq, Jul 2008] (NCBI Entrez Gene Database, 27086)

Set type: biological term
Association: gene-biological term associations from literature-supported statements describing functions of genes
Measurement: association by literature curation

Genes (35):
- AR (androgen receptor)
- BAX (BCL2 associated X, apoptosis regulator)
- BCL2 (BCL2 apoptosis regulator)
- BCL6 (BCL6 transcription repressor)
- CCN2 (cellular communication network factor 2)
- CCNE1 (cyclin E1)
- EPAS1 (endothelial PAS domain protein 1)
- ESR1 (estrogen receptor 1)
- ESR2 (estrogen receptor 2)
- FOXA1 (forkhead box A1)
- FOXO1 (forkhead box O1)
- FOXP1 (forkhead box P1)
- FOXP2 (forkhead box P2)
- GAB1 (GRB2 associated binding protein 1)
- HIF1A (hypoxia inducible factor 1 subunit alpha)
- IGH (immunoglobulin heavy locus)
- IRF4 (interferon regulatory factor 4)
- ITGAM (integrin subunit alpha M)
- MALT1 (MALT1 paracaspase)
- MIR150 (microRNA 150)
- MIR34A (microRNA 34a)
- MIR504 (microRNA 504)
- MKI67 (marker of proliferation Ki-67)
- MME (membrane metalloendopeptidase)
- NFATC4 (nuclear factor of activated T cells 4)
- PIK3CA (phosphatidylinositol-4,5-bisphosphate 3-kinase catalytic subunit alpha)
- PRKCD (protein kinase C delta)
- RAG1 (recombination activating 1)
- RAG2 (recombination activating 2)
- RELA (RELA proto-oncogene, NF-kB subunit)
- TCF3 (transcription factor 3)
- TGFB1 (transforming growth factor beta 1)
- TP53 (tumor protein p53)
- TP63 (tumor protein p63)
- VEGFA (vascular endothelial growth factor A)
